# ectodermal dysplasia 1

Organism: Mus musculus
Source: Rat Genome Database disease ontology annotations
Evidence codes: IAGP association of genotype and phenotype; ISO sequence orthology

A hypohidrotic ectodermal dysplasia that has material basis in X-linked recessive mutation in EDA on chromosome Xq13.1.

Genes annotated directly (2):
- Eda (ectodysplasin-A): IAGP from MouseDO; ISO from CTD; ISO from OMIM; 2 more
- Mvk (mevalonate kinase): ISO from ClinVar PMID:25741868

Identifier: DOID:0111664
Synonyms: anhidrotic ectodermal dysplasia 1; anhydrotic ectodermal dysplasia 1; Christ Siemens Touraine syndrome; CST syndrome; CST syndromes; ECTD1
Parent terms: is a X-linked recessive disease; is a hypohidrotic ectodermal dysplasia
